# RXRA (mouse)

Organism: Mus musculus
Source: Enrichr library TRANSFAC and JASPAR PWMs
Set type: genes with a predicted binding motif of a transcription factor near the promoter
Resource: http://jaspar.genereg.net/html/DOWNLOAD/

Genes (507):
Htr1f, Znhit6, Shroom4, Sftpb, Scgb2b20, Zfp579, Prex2, Scgb1b24, Mrpl38, Ctsm, Defb40, LOC100009614, Uckl1, Tmem17, Crybg2, Slc7a14, Nudt16, Gm128, Apol7c, Cntn1, Prl8a2, Alg14, Sptbn1, Or10am5, Fat1,
Pex16, Gypc, Eps8, Anxa7, Phax, Msantd4, Vps39, Ywhaz, Zfp944, Rpl30, Mvp, Nfatc2ip, Pgp, Tppp2, Slc6a20a, Napa, Zfp174, Zfand6, C1qa, Actr2, Atp6ap1l, Vmn1r178, Trim30b, Ern1, Serpina3a,
Narf, Pax7, Zfp758, Awat1, Calm4, Rgs6, Dcdc2b, Hrk, Ddx43, Cts7, Tube1, Selenow, Hoxc4, Aqp7, Orc4, Selenop, Gpr33, Col6a6, Stoml2, Tmco4, Tmem217, Ecm1, Tspan14, Shkbp1, Plekhd1,
Slc4a4, Zfyve19, Ocln, Slc37a4, Pcgf6, Prss46, Bcat1, Pomt2, Bkgd, Cdk5rap3, Morc2b, Slc18a2, Zfp947, Zmiz2, 2900026A02Rik, Ube2d2a, Snrk, Rfesd, Tcp1, Sod3, Krtap20-2, 1700109H08Rik, 4930524B15Rik, Sh3bp2, Cldn15,
Otos, Shroom3, Ganc, Zfp553, Alkbh4, Or8k36, Stx1b, Atat1, Fnbp1, Pias1, Il33, Fignl1, Wfdc1, Kdsr, Zfp353-ps, Lypd8, 4930433I11Rik, Tcf20, Fbxo3, Sec24c, Cyp2d40, Serpinb10, Rasgrp1, Cracr2a, Prl4a1,
Adgrf3, Or5b12, Phtf2, H1f0, Coq10a, Gprc5d, Nelfcd, Myadm, Mettl28, Arhgap1, AI428936, Pkp3, Ppfia3, Zfp462, Naip1, Pamr1, Nhlrc4, Slc26a6, Drp2, ABPA, Sema6c, Gm5142, Iqgap3, Lamp3, Cox5b,
Or7c19, Spata9, Phf11d, Tnfrsf18, Slc20a1, Fbxo24, Ep300, Stoml3, Epo, Xpnpep1, Hs3st3b1, Zfp942, Lipk, Lyn, Tcn2, Or14a260, Rad54l, Tead1, F8, Krtap17-1, Zdhhc4, Gm614, Trpv1, Bhlha15, Polr2i,
Cdnf, Klhl32, Cimap3, Ldlrad2, Etl4, Zfp791, Rpgr, Calcrl, Nlrp1b, Rasip1, Hccs, Efcab6, FAM47A-PS, Odad3, Prdm9, Actc1, Asah2, Psmg3, Zfp964, Setbp1, Glt28d2, Fkbpl, Ap1b1, Serpinh1, Stk11,
Tlcd3b, Acad12, Or4d11, Slc5a4b, Rhox1, Etv5, Kcnk12, Nlrp1a, Vmn2r59, Cyp1a1, Rpain, Armh3, Myo7a, Cstf1, Ky, Cort, Or52e18, Otop3, Penk, Entpd3, Rars1, Nrsn1, Dda1, Borcs5, Phc1,
Sgca, Nrgn, Ass1, Srrm2, Nab2, Myo5c, Il12b, Gemin5, Cd163, Tasor, Bcam, Aif1l, Sec24b, Tnip3, Resp18, Arhgap32, Scgb1b30, Folh1, Tagln2, Pnma3, Sdhc, BC030307, Selenoi, Gosr2, Ung,
Nbl1, C4bp, Acod1, Zfp446, Or10ag54, Pycard, Asgr1, Aqp3, Thrb, Avil, Pkp2, Treml4, Srp54a, Xdh, Mrpl22, Emc10, Krtcap3, Gcnt7, Mtm1, Tlr13, Zfp24, Dhcr7, Xylb, Fbxl6, Dnajc17,
Tor4a, Rab11a, Cspg4, Wfdc15a, Shpk, Srp54b, Cpz, Zfp385b, Nrxn3, Traf7, Rsph14, Gmfb, Shisa5, Map3k12, Btnl6, Skic2, Lpcat1, Nyap1, Cimip3, Ttr, Psmb6, Mnmip1, 2010106E10Rik, Spring1, Abtb2,
Pqbp1, Has2, Fads6, Cyb5r2, Naip2, Dusp28, Vmn1r66, Gm12886, Hoxc13, Ache, Naip5, Avp, Entpd1, Hhla1, Elac1, Cpxcr1, Abhd1, Isca1, Fam170a, Gramd1c, Ppib, Prkcsh, Bco1, Or6c2, Elf5,
Emx1, Pid1, Acox2, Or8k38, Hsd3b4, Isoc2a, S1pr2, Rxfp2, Senp1, Gm15104, Tango6, Ddx54, Cyp2r1, Clgn, Ralb, Actg1, Hsd3b2, Naip6, Zfp329, Dact3, Tnfsf8, Tmem38b, Phgr1, Naip7, Ttc7b,
Dusp18, Fam181a, Ddx17, Arf3, Pigz, 4933402J07Rik, Actl9, Prxl2a, Chst8, Nelfe, Slc27a5, Vgll4, Fgf10, Trpm2, Foxi3, C1rl, L1td1, ODZ1, Cfap221, Nfkbiz, Ccdc121rt2, Rab44, Spp2, Zfp513, Nek2,
Cog4, Cul1, Slco4a1, Npy4r, Ttc16, Rin1, Pglyrp4, Tle5, Klhdc4, Wdfy4, Igsf23, R3hdm2, Asap1, Lin54, Tmprss2, Slc26a3, Ppp2r2b, Cyp2d11, Fundc2, Sorcs3, Exd2, Fhip2b, Suv39h1, Myh7b, N4bp3,
Fiz1, Crygc, Wdr19, Zbtb14, Dnajc7, Tmem161a, Ehmt1, Ptrh1, Hhatl, Hspa14, Agpat5, Padi6, Cyp2d9, Slc23a4, D17H6S53E, Mal, Elp2, Zfp943, Ap1m1, Naa20, Prr23a3, Erich3, Zfp263, Atp5pd, Dennd6a,
Apba2, Cd247, Wdr89, Golga4, Pus1, Alkbh2, C330018D20Rik, Gdnf, Arpc2, Agbl1, Hsd17b8, Speg, Fmr1, Gm1527, Hinfp, Acp4, Setd6, Kcnk2, Shisal1, Agrn, Or5an6, Pdgfrb, Ndufs8, Abi3bp, Ccdc141,
Actg2, Fem1al, Tbcb, Rbp2, H2-Ob, Furin, Tcap, Sf3b3, Nhp2, Ccdc85b, Rbfa, Or6k6, Klra5, 1700129C05Rik, Ost4, Chrm5, Arfgef2, Nme1, Pdlim5, Slc35d1, Chdh, Snx31, Gdf1, Depdc1a, Abcg5,
Zbtb40, Naa38, Urah, Rp1l1, Myl9, Acp5, Trim54, Or8h10, Insyn1, Srp54c, Lancl3, Tpx2, Rps23rg1, Umodl1, Grwd1, Runx3, Pde4b, Or10c1, Elovl1, Chst15, Ranbp17, Tex47, Itk, Prrg4, Rab11b,
Ncor2, Sirt5, Btnl10, Supt20, Jag1, Pdss2, Pdcd6ip
